Organism: Sus scrofa
Source: Gene Ontology annotations
Aspect: molecular function
Evidence codes: IEA electronic annotation

Genes annotated directly (3):
- F1RUK3: enables, IEA
- NUDT3 (nudix hydrolase 3): enables, IEA
- NUDT4 (nudix hydrolase 4): enables, IEA

GO term: diphosphoinositol-polyphosphate diphosphatase activity
Catalysis of the reaction: diphospho-1D-myo-inositol polyphosphate + H2O = 1D-myo-inositol polyphosphate + phosphate.
Identifier: GO:0008486
Synonyms: diphospho-myo-inositol-polyphosphate diphosphohydrolase activity; diphosphoinositol polyphosphate phosphohydrolase activity; diphosphoinositol-polyphosphate phosphohydrolase activity
Parent terms: is a pyrophosphatase activity
Child terms with annotated genes: inositol diphosphate pentakisphosphate diphosphatase activity (2)
